# endocrine-cerebro-osteodysplasia syndrome

Organism: Drosophila melanogaster
Source: Alliance of Genome Resources disease annotations
Evidence codes: IEA electronic annotation

A syndrome that is characterized by multiple congenital defects in endocrine, cerebral, and skeletal systems leading to neonatal mortality; it has material basis in mutation in the gene encoding intestinal cell kinase.

Associated genes (1):
- CG42366 (uncharacterized protein): implicated via orthology, IEA based on CILK1 (Hsa), Cilk1 (Mmu)

Identifier: DOID:0060641
Synonyms: ECO; ECO syndrome; endocrine-cerebroosteodysplasia
Parent terms: is a autosomal recessive disease; is a syndrome; is a endocrine system disease; is a central nervous system disease
